Organism: Homo sapiens
Source: Enrichr library Virus-Host PPI P-HIPSTer 2020
Set type: human proteins that interact, or are predicted to interact, with a virus or viral protein
Resource: http://phipster.org/

Genes (42):
- YWHAG (tyrosine 3-monooxygenase/tryptophan 5-monooxygenase activation protein gamma)
- EIF4A3 (eukaryotic translation initiation factor 4A3)
- RBL2 (RB transcriptional corepressor like 2)
- YWHAH (tyrosine 3-monooxygenase/tryptophan 5-monooxygenase activation protein eta)
- TERF2 (telomeric repeat binding factor 2)
- GRB2 (growth factor receptor bound protein 2)
- CHD4 (chromodomain helicase DNA binding protein 4)
- RBL1 (RB transcriptional corepressor like 1)
- SFN (stratifin)
- BRCA1 (BRCA1 DNA repair associated)
- TERF1 (telomeric repeat binding factor 1)
- CHD1 (chromodomain helicase DNA binding protein 1)
- BTAF1 (B-TFIID TATA-box binding protein associated factor 1)
- APP (amyloid beta precursor protein)
- SMARCA4 (SWI/SNF related BAF chromatin remodeling complex subunit ATPase 4)
- CHD2 (chromodomain helicase DNA binding protein 2)
- PSMD4 (proteasome 26S subunit ubiquitin receptor, non-ATPase 4)
- SMARCA5 (SNF2 related chromatin remodeling ATPase 5)
- YWHAB (tyrosine 3-monooxygenase/tryptophan 5-monooxygenase activation protein beta)
- EP300 (EP300 lysine acetyltransferase)
- ELAVL1 (ELAV like RNA binding protein 1)
- ESR1 (estrogen receptor 1)
- MAGOH (mago homolog, exon junction complex subunit)
- YWHAE (tyrosine 3-monooxygenase/tryptophan 5-monooxygenase activation protein epsilon)
- YWHAZ (tyrosine 3-monooxygenase/tryptophan 5-monooxygenase activation protein zeta)
- ZRANB3 (zinc finger RANBP2-type containing 3)
- ATM (ATM serine/threonine kinase)
- INO80 (INO80 complex ATPase subunit)
- STAT1 (signal transducer and activator of transcription 1)
- BAG3 (BAG cochaperone 3)
- RB1 (RB transcriptional corepressor 1)
- SIRT1 (sirtuin 1)
- DDX3X (DEAD-box helicase 3 X-linked)
- SMARCAD1 (SNF2 related chromatin remodeling ATPase with DExD box 1)
- CHD1L (chromodomain helicase DNA binding protein 1 like)
- PKM (pyruvate kinase M1/2)
- VCP (valosin containing protein)
- ERCC6L2 (ERCC excision repair 6 like 2)
- PABPC1 (poly(A) binding protein cytoplasmic 1)
- SMARCAL1 (SNF2 related chromatin remodeling annealing helicase 1)
- CDK2 (cyclin dependent kinase 2)
- YWHAQ (tyrosine 3-monooxygenase/tryptophan 5-monooxygenase activation protein theta)

Gene set: Ectromelia virus ERPV viral early transcription factor small subunit
